# DNA double-strand break processing involved in repair via single-strand annealing

Organism: Aspergillus nidulans FGSC A4
Source: Gene Ontology annotations
Aspect: biological process
Evidence codes: IBA biological aspect of ancestor

The 5' to 3' exonucleolytic resection of the DNA at the site of the break to form a 3' single-strand DNA overhang that results in the repair of a double strand break via single-strand annealing.

Genes annotated directly (2):
- ANIA_02739 (DEAD/DEAH box helicase): involved in, IBA
- ANIA_05112 (uncharacterized protein): involved in, IBA

Identifier: GO:0010792
Parent terms: is a DNA double-strand break processing; part of double-strand break repair via single-strand annealing
